Organism: Mus musculus
Source: Enrichr library MGI Mammalian Phenotype 2017
Set type: genes associated with a phenotype

Genes (9):
- Bcr (BCR activator of RhoGEF and GTPase)
- Calcrl (calcitonin receptor-like)
- Clec1b (C-type lectin domain family 1, member b)
- Epcam (epithelial cell adhesion molecule)
- Nlrp6 (NLR family, pyrin domain containing 6)
- Pdpn (podoplanin)
- Plvap (plasmalemma vesicle associated protein)
- Raph1 (Ras association (RalGDS/AF-6) and pleckstrin homology domains 1)
- Tie1 (tyrosine kinase with immunoglobulin-like and EGF-like domains 1)

Gene list: MP:0003288 intestinal edema
